Set: SU-DHL-16
Species: Homo sapiens
Database: Harmonizome dataset COSMIC Cell Line Gene Mutation Profiles
Set type: cell line
Association: gene-cell line associations by mutation of gene in cell line
Measurement: gene mutation by data aggregation

Genes (344):
ABCA10, ACP3, ADAM23, ADAMTS15, ADAMTS20, ADAMTSL2, ADCYAP1R1, ADGB, AKT3, AMY1C, AMY2A, ANK1, ANKAR, ANKS3, ANXA10, ARFGAP1, ARFGEF3, ARHGAP32, ARHGEF10, ARHGEF25, ARMC5, ASXL1, ASXL2, ATAD5, ATF6B,
ATP11A, ATP1A4, ATP6V0A4, ATP6V0D2, ATP9A, B4GALNT1, BAZ2B, BHLHE40, BID, BIN1, BIN3, BOD1L1, BRINP3, BRPF1, BSPRY, BTNL8, C1QL4, CA3, CACNA1G, CACNG7, CADM1, CADM3, CARD11, CASP5, CCDC141,
CCDC180, CCDC73, CD1D, CD96, CDH12, CDON, CEACAM7, CFAP46, CFH, CLCN2, CMKLR2, CNGA3, COA4, COASY, COL18A1, COL27A1, COPS8, CREBBP, CRELD2, CSKMT, CTSC, CUL4B, CYFIP1, DAAM2, DCAF4,
DCAF5, DCT, DDO, DDX12P, DECR2, DEFB106A, DEFB119, DLX3, DMXL2, DNAH11, DNAH12, DNAH6, DNAH7, DNAH9, DNAI1, DNAJC1, DNASE1L3, DQX1, DST, DUOX1, DUSP5, EEIG2, EGR1, EIF2B3, ELMO2,
EMILIN2, EML6, EP400, ERN2, EVC, FAM135B, FAM86B1, FAT3, FCGBP, FER1L6, FHIP2B, FHOD1, FLG, FLNC, FOXO6, FRYL, FUBP1, FXR2, FYCO1, FZD8, GABBR2, GAPVD1, GGA3, GIGYF2, GNAI2,
GPR3, GRIN3A, GUCY1A1, GULP1, H1-4, H2BC12, HCK, HEPHL1, HHIP, HLA-DMB, HMCN1, HUWE1, ICE2, IGSF1, IKZF3, INCENP, INPP5B, INSM1, IQCH, IRF8, ITGA2B, ITSN1, KCNJ16, KCNMB2, KIAA1671,
KIF15, KIF16B, KIFC3, KIR2DL1, KIR2DL3, KIR2DL4, KIRREL3, KLK10, KMT2C, KRT82, KRT85, KRTAP26-1, KRTAP4-4, LARGE1, LARP6, LDLR, LILRA4, LILRB5, LIMD1, LMTK2, LPA, LRP5, LRRC30, LSS, LTN1,
LZTS2, MAGI2, MAN2C1, MAP4K4, MAP7, MAPKBP1, MARCHF8, MIGA1, MOB3C, MRPS30, MSANTD4, MUC12, MUC4, MUM1, MYOM1, NAMPTP1, NAP1L2, NDUFA13, NEBL, NEK6, NEK8, NIPA2, NOSIP, NOXRED1, NR2E1,
NUCB1, NUDT12, OBSL1, OLFML1, OR52H1, OR56A1, OR8H1, OR9A4, OSBPL6, P4HTM, PAPPA, PAPSS1, PARD3, PARP1, PARP12, PC, PCDH11Y, PCDH15, PCDH8, PCDHA2, PCDHB14, PCLO, PDE4A, PDZD8, PEG3,
PEX2, PHF20, PHF3, PKD1L1, PKHD1, PLAAT1, PLD2, PLEKHG4B, PLXNB1, POU1F1, PPFIA4, PPM1L, PRAMEF1, PRDM15, PRR14, PRSS21, PRTN3, PSAT1, PSG5, PSG9, PTEN, PTPRO, PTPRU, RADIL, RARA,
RASEF, RBM22, RBM42, RFC5, RGS3, RINT1, RIOK2, RMND5B, RNF17, RNF170, RNF175, RNF26, RNF40, ROBO1, ROBO2, RPGRIP1, RRP12, RRP7A, SACK1B, SAMD3, SAP30L, SARDH, SCN10A, SDK1, SH3BP4,
SHANK1, SHPRH, SHROOM2, SIDT2, SLAMF6, SLC17A1, SLC60A2, SLC7A7, SMAD9, SNX29, SNX9, SPAG17, SPATA13, SPTBN2, STAG1, STARD9, STAT6, STRIP1, SULT1C3, SYNE1, SYT16, SYTL4, TAF1, TBC1D24, TCP10L2,
TEAD4, TGFBR3, TJP1, TMC2, TMEM116, TMEM132B, TMPRSS9, TMTC2, TNFRSF14, TNK2, TP53, TREX1, TRIM36, TRIM68, TRPA1, TRPC4, TSTD2, TTC6, TTLL7, UCHL5, UTP18, UVSSA, XPO1, ZCCHC9, ZDBF2,
ZDHHC1, ZDHHC11, ZFHX4, ZFPM2, ZIM2, ZNF185, ZNF233, ZNF234, ZNF251, ZNF324, ZNF350, ZNF383, ZNF404, ZNF425, ZNF496, ZNF536, ZNF774, ZNF845, ZSCAN5DP
